Organism: Homo sapiens
Source: miEAA, miRTarBase mature

microRNAs (63):
- hsa-miR-1208
- hsa-miR-1303
- hsa-miR-135a-3p
- hsa-miR-146a-5p
- hsa-miR-146b-5p
- hsa-miR-1537-5p
- hsa-miR-181b-2-3p
- hsa-miR-181b-3p
- hsa-miR-192-5p
- hsa-miR-193b-5p
- hsa-miR-19a-5p
- hsa-miR-19b-1-5p
- hsa-miR-19b-2-5p
- hsa-miR-2052
- hsa-miR-215-5p
- hsa-miR-300
- hsa-miR-3123
- hsa-miR-3149
- hsa-miR-3187-3p
- hsa-miR-342-3p
- hsa-miR-342-5p
- hsa-miR-3529-5p
- hsa-miR-377-3p
- hsa-miR-379-5p
- hsa-miR-381-3p
- hsa-miR-3925-5p
- hsa-miR-411-5p
- hsa-miR-432-5p
- hsa-miR-4420
- hsa-miR-4435
- hsa-miR-4451
- hsa-miR-452-5p
- hsa-miR-4536-5p
- hsa-miR-4650-3p
- hsa-miR-4664-5p
- hsa-miR-4676-3p
- hsa-miR-4701-5p
- hsa-miR-4718
- hsa-miR-4735-5p
- hsa-miR-4760-3p
- hsa-miR-4775
- hsa-miR-483-5p
- hsa-miR-4999-5p
- hsa-miR-5007-3p
- hsa-miR-548s
- hsa-miR-588
- hsa-miR-590-3p
- hsa-miR-624-3p
- hsa-miR-653-3p
- hsa-miR-664b-5p
- hsa-miR-6760-3p
- hsa-miR-6768-5p
- hsa-miR-6782-5p
- hsa-miR-6802-5p
- hsa-miR-6815-5p
- hsa-miR-6832-5p
- hsa-miR-6847-3p
- hsa-miR-6865-5p
- hsa-miR-7153-5p
- hsa-miR-7154-5p
- hsa-miR-8060
- hsa-miR-892c-3p
- hsa-miR-98-5p

microRNA set: RHOBTB3
